PTBP1 (polypyrimidine tract binding protein 1)
Homo sapiens, ChIP-Atlas target genes

Method: ChIP-seq peaks within 1 kb of the transcription start site, averaged over public experiments; at most 1,000 genes are listed

Genes ranked by mean peak score (1000):
FZD1, GIPR, FZD2, MTRNR2L8, TSPOAP1, ADARB1, MVB12A, BST2, IFI6, CTDSP2, TNRC18, MTRNR2L2, SSBP2, PGBD4, EMC7, CYRIB, ANKRD23, STX6, SEM1, SPOCD1, PAXBP1, UBFD1, EARS2, GTF2H4, C12orf57,
PNPLA6, CANT1, PDE4A, PAK1IP1, C6orf52, SSBP1, SLC5A3, MRPS6, POLDIP3, FBXL13, ARMC10, ZNF335, H4C15, H4C14, IQSEC3, ING3, RHBDL1, RHBDF1, SCML1, INPP5B, TJP3, LUC7L2, FMC1-LUC7L2, CTDSP1, UQCR11,
KPNB1, MRPS5, H3C15, H3C14, H2AC19, H2AC18, CPPED1, SLC12A4, H4C12, CHGB, ETFDH, C4orf46, IGFL4, MED23, SENP7, SPATA2, FMC1, TRIM11, CLTC, TMEM242, UBE2F, SLC38A10, ZDHHC24, ACTN3, H4C11,
PEX3, ADAT2, SERPINB1, NUDT3, RFX1, ABCA7, MKNK2, SCFD1, GMFB, PEAK3, TPM4, KXD1, MTRNR2L9, TOP3B, GBA1, NUF2, FXN, STX16, DNAJC3, ABCC6, FLOT1, WDR74, GTF2H2C_2, GTF2H2C, SLC39A10,
TCIRG1, TMEM216, SMCO4, VPS37D, CTNNB1, SEPTIN7, H2BC11, H2AC11, IL40, COASY, MTF2, GTF2H2, KPTN, ZDHHC12, SLC29A3, DNAAF3, H3C2, IPO4, TBC1D16, CCDC40, ZNF76, H4C3, ROCK2, DICER1, ZNF746,
TIMM10, HDAC1, GTPBP3, ANO8, OSCAR, NDUFA3, ENOSF1, NPAS4, ZCCHC3, RAB3IL1, ZCCHC14, GRPEL2, MRPL40, HIRA, STX18, PKD2L2, H2BC12, H2AC12, PRRT3, H2BC8, H2AC8, PRR7, ALDH18A1, SNX16, KLHL17,
KANSL3, ZSCAN25, MTHFSD, EPC2, GRK6, SNX19, NRL, FCHO1, TMEM9, HMBS, H2BC21, H2AC21, H2AC20, MRPL44, SUOX, TRMT1, POMGNT1, PRAME, TRAPPC6B, SLC25A21, NLRX1, TTI2, RGPD8, RGPD6, RGPD5,
CCDC71, HSPE1-MOB4, HSPE1, HSPD1, MAT2A, GPR137, BAD, MSH4, STAT3, H2BC15, H2AC15, STRBP, TIGD1, KDM4A, EIF4E2, CCDC69, CLN6, RAB8A, MEGF9, USP35, KCTD21, REX1BD, KLHDC10, ADPRHL1, DEPDC5,
ATP6V0E2, EFHD1, CRYBB1, JUN, H1-2, DHRS4L2, LRRC59, DRG2, EHBP1, HECTD1, VAV1, CCNI, B3GALT4, BMI1, NOTCH2NLA, KCNK15, DCAF11, LDLRAP1, MRPL58, ATXN2L, PLEKHM3, VCL, PCK2, PSMF1, VPS37C,
PPIL2, RBM22, CDC25B, WASF2, IFT56, GAMT, HDAC2, SMARCD2, TTC4, DCP1A, BRAP, ACAD10, EFR3A, CHD8, TRIM23, TRAPPC13, SHLD3, CCNL1, SLC25A20, PSMD3, AARS2, TNFRSF21, MCIDAS, GTF2I, EIF1,
AAR2, CCNC, H2BC4, H2AC6, SNX17, NSFL1C, EIF2B4, DYRK1A, TRIOBP, ICAM1, ARHGAP4, TRIB3, MAD2L1BP, XKR7, ZC3H6, WTAP, SOD2, TRAPPC9, SRXN1, ARHGEF12, H1-4, DCAF1, ABL1, DRAM1, WDR43,
DPY19L4, PPP1R15B, EXOC2, CACTIN, SLC44A1, NAA30, POLR3E, SNRNP25, POLR3K, MDP1, ZC3H10, ABHD4, SPA17, SIAE, KIF16B, H4C2, SPRED2, KCNE1, NUP214, NFE2L2, AJUBA, SNX12, ADAM19, TKT, ASXL1,
SPATC1L, EHBP1L1, MARCHF7, DMAP1, GOPC, NOTCH2NLC, SNAPC5, EIF2D, CSRNP1, HINT3, KMT2A, GADD45B, DTD2, PMS1, ORMDL1, MMADHC, RMND1, DCPH1, SNRPB, MIA2, LRRC25, MTPAP, ZNF391, TTI1, RPRD1B,
POLR2J3, OSBPL3, H2BC17, H2AC17, TMEM248, ARID1A, TM9SF1, SAP30, RARS1, UBE2H, ZNF609, SNRPB2, RABGGTA, NANP, PRICKLE1, PFKFB3, HPS5, GTF2H1, RWDD1, RPSA, NDUFS7, NBPF1, RPL5, PRMT1, H4C5,
ADRA1D, TINF2, NRROS, NMI, ZNF668, ATG16L1, COQ7, EML2, CCDC116, ALG8, TRPC4AP, RCCD1, RAP1GAP, H2AC16, PET117, MARCHF4, KAT14, IL1R1, EDC4, TMSB4X, MRPS26, THNSL1, SLC24A1, INTS14, ZKSCAN2,
ZSCAN12, ZCCHC4, HSP90AB1, NOTCH2NLB, CAPN2, RPS7, NTAN1, CDK5RAP1, ARID3A, SMYD4, RPA1, CMIP, CRBN, WSCD2, SH3KBP1, XYLB, SDR39U1, DHX40, DHRS4, TRDMT1, DAGLA, TUBA1C, SPNS1, RMND5A, ACIN1,
RBSN, APC2, SLC19A2, KCTD2, ATP5PD, TTC33, ARL14EP, SPHK2, RPL18, SKP1, METTL9, ZNF23, HDDC2, H4C8, ANKRD17, SRSF3, INTS12, H2BC5, GSTCD, GATA1, NFYC, HEXIM1, TUBA1B, TMA16, EAPP,
ZNF786, ERICH6, AHCY, PTPN4, POGLUT3, POFUT1, PLAGL2, OR1F1, NEDD1, TTC38, TRAM1, SULT1A4, SULT1A3, CYP4V2, SRSF7, GORASP2, DHRS4L1, GPN2, PRDX1, ANKRD36C, SF3B6, GSTA4, FAM228B, INO80C, TMEM170A,
ST6GALNAC6, NR6A1, CPLX2, LATS1, ALG1, OLA1, BIRC2, ANKAR, RIOK1, RASL11A, PGPEP1, MRPL39, CAGE1, AMOTL2, TBPL1, SELPLG, ZNF593, RNF121, PIGK, LOC100133315, LEMD2, C1orf232, ZBTB43, TAF6L, ZC3H12D,
RYR1, PCIF1, TTLL5, ERG28, USP7, ORC2, NUP54, NUDT4, NBEAL2, CLPB, AGBL3, C17orf75, ZSCAN30, ZNF219, PNPO, MAML3, HAAO, EML4, CASC3, XRN2, GTF3C3, DARS1, NOL7, MTERF1, MAVS,
UBE2D3, NFILZ, KPNA2, KCTD18, CHST12, TMEM38B, ACAD9, FRA10AC1, ZNF337, TEX10, PUM3, PSMD7, HEXA, PLS1, MTHFD2, MDM2, IFNGR1, TFB1M, IMMP2L, UCKL1, MKRN3, H6PD, ZNF579, HEMK2, MPV17L2,
LRRC27, SF3A3, NFKBIA, NFE2, AHI1, PRORP, PPP2R3C, SYS1, RPL11, KMT2C, GHITM, NDUFAF4, KLHL32, KLC1, NOMO3, NOMO2, HAX1, CPE, CDIP1, BLVRB, ZNF133, POLR2J2, CROCC, CHMP4A, NXF1,
SCAND1, RUSF1, MBIP, MANBAL, BFSP1, STAT1, PCBP2, MRPS23, MEMO1, DNAJC16, TMEM14B, POLR2J, OXA1L, ATF4, TADA1, SLC25A51, POLR3G, MBLAC2, ITGB3BP, EFCAB7, DNAJC27, ZMPSTE24, WDR36, SLX1B, SLX1A,
BOLA2B, BOLA2, ZNF638, LOC112694756, FBXO33, DDX19A, TACO1, RPS20, APOLD1, SRA1, VPS36, BOLA2-SMG1P6, ATG4D, SUPT16H, ELP1, CRK, ABITRAM, MOB4, HEXIM2, PROX1, TBC1D19, FBXO48, CALM2, APLF, LSM8,
ASAP3, STEAP1B, SEMA4B, PARP8, H2AX, HARS2, HARS1, SRSF6, PPM1A, PDRG1, CD2AP, AP1G2, AIG1, TUBGCP3, SETD5, GINS1, EXOSC6, SETD1A, PIGF, NOTCH2, ERLEC1, EFTUD2, CRIPT, DNAAF19, ASB3,
SEC23A, DDX46, DDAH2, C14orf119, BAG2, CMTR1, CDC27, ATRN, ANKRD36, RASA4B, PARL, HUS1, FAM133B, ZNF451, FUS, CCDC91, APMAP, SUPT3H, LNPK, HM13, FAM161A, ACTB, UCHL5, TDP2, RO60,
LOC389831, INO80D, G2E3, ACOT13, RBM45, NKD1, CYP20A1, TASP1, NUBP1, GFER, CC2D2B, TANGO6, MAPK1, BMS1, VCP, UBE2E3, CHEK1, CCN2, ATL3, UNK, PAFAH2, EPS8, ZNF839, RBM12, PALB2,
DCTN5, CPNE1, CLASP1, ZBTB38, TRAM2, SLC35A2, RIF1, ADAMTS10, VSNL1, NUDT4B, CILK1, ATP5F1E, TMEM186, PMM2, MAPK8IP3, ZNF646, TATDN3, SOS1, SLC39A7, RXRB, NSL1, GOT2, FTCDNL1, DMXL2, CLK3,
ARF5, ZNF142, DCBLD1, BCS1L, ATG7, NUP153, COCH, TSLIG2, FYRD1, STRADA, POU2F1, NABP1, MRPS14, H4C9, DDX5, CHMP3, UGGT1, TMEM60, RAB37, PHTF2, CCNG2, TRAF6, TMEM222, RAG1, NOMO1,
METTL8, KIAA1586, DCAF17, CMSS1, TSEN15, NDUFA10, MON1B, DNPH1, UBXN6, SLC40A1, PDLIM7, H2BC18, CSNK2A1, C2CD5, NOL11, LDAH, ARHGAP19, ZNF286A, ZNF280D, UBR2, UBC, IFT70A, SLC35B3, PLAUR, METTL6,
EAF1, BIRC3, MOCS3, DPM1, COMMD2, NICOL1, USP22, TCF25, PKIG, KLF6, GFPT1, SACK1D, CIC, VAC14, RPIA, MRPS31, TRMO, TCTN3, RIN3, NDUFAB1, LIMS1, POFUT3, SPATA17, RPP21, PRKAR1B,
MRPL33, GPATCH2, ALG10B, ZNF322, TOB2, SCRN3, PTPN7, PGS1, KAT7, CIRSR, ANKEF1, AMZ2, ZFAND3, SPOP, SERPINE2, PSMD12, MYH7B, LZTR1, GSS, GGA2, TSLIG3B, COX10, USP32, TMEM237, GABPB1,
FRG1, DAD1, CCZ1, MAP2K1, EEF2K, CD302, ZNF624, TVP23C, SCARB2, INTS10, HSPA1B, FAM47E, FAM227B, DTWD1, NRBP1, ARHGAP5, PIGU, DIS3L2, DIAPH1, CCT7, USP30, USP18, STK35, STAMBP, MEF2A,
PABIR1, DHDDS, CSE1L, BCL2L2-PABPN1, BCL2L2, ARG2, USPL1, TNFAIP3, TMEM101, NRBF2, LST1, HMGB1, DMXL1, ARMC9, TESC, POLE4, MRPS28, KLHDC4, ISOC2, HNF4A, EXD1, ERICH2, EGLN3, CHP1, ATAT1,
ARMC5, TTC21B, TMX4, SUV39H2, PPIL1, PIP4K2B, KMT2D, HERC1, COPS7B, CDC42BPG, ARL6IP1, SEC11A, RABL2A, NUDT14, NDUFS3, KBTBD4, E2F6, ZNF770, WFDC3, TSPYL1, TOMM34, SRSF1, RTTN, MRPL16, LAMTOR5,
GMNN, DSE, DNTTIP1, DNAJB12, THTPA, SGO2, RASA4, DCLRE1B, AP4B1, PARPBP, OPA1, NUP37, HOMER1, GGT1, GALNT11, DCAF12, BNIP1, USP36, TGFBRAP1, TBC1D7-LOC100130357, TBC1D7, SPAG16, PFDN4, HEATR5A, TRUB2,
SLC35H1, NAA20, JMJD1C, HNRNPH1, HEATR3, DUS2, DNAJB4, DDX28, COQ4, TP53I3, RAD54L2, PPIA, LCORL, DNPEP, BLOC1S5, GCA, FDXACB1, DDX1, CFAP68, TRMT11, RALGAPA1, DISP1, DCK, CDC42, ATP6V1H,
WASHC1, TATDN1, RWDD2B, RPS29, POLR2M, NDUFB9, RXYLT1, RPN2, NAE1, MROH8, LYSMD3, ZNFX1, RASSF1, PHF3, ITGB1, FAM177A1, ARF3, WDR75, TCF12, STAM2, SLC5A6, PHACTR4, NAGPA, MXD1, KHNYN,
FADS2, FADS1, CNPY3, CDC14B, CBLN3, ATRAID, ALDH7A1, ADPGK, VTA1, THEM4, SSX2IP, SLC7A6, NMBR, ECHDC2, CHMP2B, ATP5MC2, ATAD2B, UQCC2, TANK, NAGK, FGF18, ERCC6L2, EIF3CL, EIF3C, CRKL,
ARL4D, ABCF1, NRF1, LRRC37A3, GARS1, EMP2, DSTYK, TIMM23, NXT1, LSM6, KATNA1, GTF2IRD2, FN1, ZBED5, SEMA3D, MLXIP, IARS1, HLCS, HDAC4, PHF1, DSTN, DNAJB2, DLD, CFAP20, AGK
